# INDACATEROL

Organism: Homo sapiens
Source: DGIdb

Targets (4):
- ADRB1 (adrenoceptor beta 1): agonist; DTC, GuideToPharmacology
- ADRB2 (adrenoceptor beta 2): agonist; GuideToPharmacology, TTD, TdgClinicalTrial
- CHRM1 (cholinergic receptor muscarinic 1): TdgClinicalTrial
- UGT1A1 (UDP glucuronosyltransferase family 1 member A1): FDA, PharmGKB
